phosphatidylinositol-3,4,5-trisphosphate 3-phosphatase activity (GO:0016314)
Homo sapiens, miEAA, GO Annotations indirect mature

microRNAs (125):
- hsa-miR-103a-3p
- hsa-miR-105-5p
- hsa-miR-106a-3p
- hsa-miR-106a-5p
- hsa-miR-106b-3p
- hsa-miR-106b-5p
- hsa-miR-107
- hsa-miR-10a-5p
- hsa-miR-10b-5p
- hsa-miR-1250-3p
- hsa-miR-128-3p
- hsa-miR-1287-5p
- hsa-miR-130a-3p
- hsa-miR-130a-5p
- hsa-miR-130b-3p
- hsa-miR-141-3p
- hsa-miR-142-5p
- hsa-miR-144-3p
- hsa-miR-148b-3p
- hsa-miR-152-3p
- hsa-miR-153-3p
- hsa-miR-155-3p
- hsa-miR-155-5p
- hsa-miR-17-3p
- hsa-miR-17-5p
- hsa-miR-181a-5p
- hsa-miR-181b-5p
- hsa-miR-181c-5p
- hsa-miR-182-5p
- hsa-miR-18a-5p
- hsa-miR-190b-5p
- hsa-miR-193a-3p
- hsa-miR-193b-3p
- hsa-miR-19a-3p
- hsa-miR-19b-3p
- hsa-miR-200a-3p
- hsa-miR-200a-5p
- hsa-miR-200c-3p
- hsa-miR-200c-5p
- hsa-miR-205-5p
- hsa-miR-20a-3p
- hsa-miR-20a-5p
- hsa-miR-20b-5p
- hsa-miR-21-3p
- hsa-miR-21-5p
- hsa-miR-214-3p
- hsa-miR-216a-5p
- hsa-miR-216b-3p
- hsa-miR-217-5p
- hsa-miR-22-3p
- hsa-miR-221-3p
- hsa-miR-222-3p
- hsa-miR-23a-3p
- hsa-miR-23b-3p
- hsa-miR-25-3p
- hsa-miR-26a-1-3p
- hsa-miR-26a-2-3p
- hsa-miR-26a-5p
- hsa-miR-26b-5p
- hsa-miR-29a-3p
- hsa-miR-29a-5p
- hsa-miR-29b-3p
- hsa-miR-29c-3p
- hsa-miR-301a-3p
- hsa-miR-301a-5p
- hsa-miR-301b-3p
- hsa-miR-302a-3p
- hsa-miR-3144-3p
- hsa-miR-32-5p
- hsa-miR-3201
- hsa-miR-320a-3p
- hsa-miR-34a-3p
- hsa-miR-3652
- hsa-miR-3658
- hsa-miR-3671
- hsa-miR-370-5p
- hsa-miR-376a-5p
- hsa-miR-377-3p
- hsa-miR-382-5p
- hsa-miR-425-5p
- hsa-miR-4272
- hsa-miR-429
- hsa-miR-4328
- hsa-miR-4430
- hsa-miR-4505
- hsa-miR-4653-3p
- hsa-miR-4791
- hsa-miR-486-5p
- hsa-miR-492
- hsa-miR-494-3p
- hsa-miR-494-5p
- hsa-miR-518c-3p
- hsa-miR-519a-3p
- hsa-miR-519c-3p
- hsa-miR-519d-3p
- hsa-miR-520d-5p
- hsa-miR-524-5p
- hsa-miR-543
- hsa-miR-548ac
- hsa-miR-548as-3p
- hsa-miR-548av-3p
- hsa-miR-548bb-3p
- hsa-miR-548d-3p
- hsa-miR-548h-3p
- hsa-miR-548z
- hsa-miR-5787
- hsa-miR-603
- hsa-miR-607
- hsa-miR-6074
- hsa-miR-638
- hsa-miR-6512-5p
- hsa-miR-652-5p
- hsa-miR-6826-5p
- hsa-miR-6842-3p
- hsa-miR-718
- hsa-miR-744-3p
- hsa-miR-7853-5p
- hsa-miR-7856-5p
- hsa-miR-8485
- hsa-miR-889-5p
- hsa-miR-92a-1-5p
- hsa-miR-92a-3p
- hsa-miR-92b-3p
- hsa-miR-93-3p
- hsa-miR-93-5p
